inositol phosphate biosynthetic process
Homo sapiens, miEAA, miRPathDB GO Biological process mature

microRNAs (1):
hsa-miR-153-3p
